Organism: Homo sapiens
Source: Alliance of Genome Resources disease annotations
Evidence codes: IAGP association of genotype and phenotype

Associated genes (2):
- SRSF6 (serine and arginine rich splicing factor 6): implicated, IAGP PMID:24661730
- SLC26A8 (solute carrier family 26 member 8): implicated, IAGP

Disease: spermatogenic failure 3
A spermatogenic failure that is characterized by autosomal dominant inheritance of nonobstructive asthenozoospermia that has material basis in heterozygous mutation in the SLC26A8 gene on chromosome 6p21.
Identifier: DOID:0070168
Synonyms: non-obstructive azoospermia; nonobstructive azoospermia; SPGF3
Parent terms: is a autosomal dominant disease; is a spermatogenic failure; is a azoospermia
